Organism: Schizosaccharomyces pombe
Source: PomBase single-locus phenotype annotations

Genes whose perturbation gives this phenotype (1):
- pfh1 (DNA repair and recombination protein): pfh1+ (wild_type, Knockdown, Chromatin immunoprecipitation experiment) PMID:22426534

Phenotype: increased DNA damage at stalled replication fork
A cell phenotype observed in the vegetative growth phase of the life cycle in which the amount of DNA damage measured at arrested replication forks in a cell is greater than normal. The number, extent, or both of damage sites may be increased.
Identifier: FYPO:0003924
Synonyms: increased DNA damage at arrested replication fork; increased DNA damage at stalled replication fork during vegetative growth
Parent terms: is a increased DNA damage during vegetative growth
